Organism: Canis lupus familiaris
Source: Gene Ontology annotations
Aspect: molecular function
Evidence codes: IEA electronic annotation

Genes annotated directly (2):
- SLC5A8 (solute carrier family 5 member 8): enables, IEA
- CD36 (CD36 molecule): enables, IEA

GO term: short-chain fatty acid transmembrane transporter activity
Enables the transfer of short-chain fatty acids from one side of a membrane to the other. A short-chain fatty acid has an aliphatic tail containing fewer than 6 carbons.
Identifier: GO:0015636
Parent terms: is a fatty acid transmembrane transporter activity
Child terms with annotated genes: propionate transmembrane transporter activity (1)
